Organism: Homo sapiens
Source: TFLink, small- and large-scale evidence (part 1 of 5)

Targets (15337):
CACNB2, CLTA, FOXQ1, NDUFA8, MANEA, TADA3, SUMF1, C12orf43, TMT1B, MRPL10, OR2AT4, VCP, PYROXD2, RIPOR3, PYCARD, MAP7D3, RGS13, FMR1NB, FGFR1, LDAH, SNTB1, NOC4L, EDEM1, INVS, DTYMK,
GAP43, RPL13, ARPC1A, FXYD2, TFAP2D, HOXA4, HEPN1, MVB12B, CCNO, PARVB, RAB19, RCC1L, H1-0, APOBEC3C, TOMM40, HGH1, AREG, MIF4GD, SEC22B, UNC13C, USP15, GRB14, AMT, MCC, B3GNT2,
SRP72, TBX6, RIN2, SEC24C, FGF14, RIBC1, RABL3, POGLUT1, PARN, ADRA2A, C1orf116, NPW, GFAP, PHF11, AAR2, CD3G, NUCLEOLIN, TBC1D22A, CTCF, CMTM3, TNNT2, RPL13A, UPP2, TMEM167B, C5orf15,
ATP7A, CDH1, MED10, LPCAT4, IGHV3-48, FBXL5, CYB5R1, DCAF1, SELENOW, FARP1, PITX3, TENM3, MDGA1, OSR2, IWS1, FAM217B, HOGA1, SOSTDC1, UCKL1, RCSD1, TRIB3, SCNM1, ALAS1, PPFIA2, MAST4,
CNDP2, ZNF215, EEFSEC, CYB5D1, IPO4, ZNF549, MTERF1, ZNF823, CRYBG3, NPHP3, CHD4, ACTL6A, LMAN1L, ZNF629, TOM1L1, MCF2L2, LCN2, BTK, RAB33A, BRF1, ZRANB1, KLF2, ISG20L2, DEF6, COL5A2,
MIEF2, DCAF8, FAM120B, NCAPD2, ATP5MK, ZNF766, CCDC97, MTRFR, CFAP54, UBXN11, EIF4ENIF1, TRRAP, BAX, GFM2, MYORG, FCRL1, BCL2L13, SLC2A4RG, PIGC, SCN1A, BBS4, LRRTM3, IL4R, NBPF12, FOXP2,
C5orf46, HNRNPU, AADAT, RCL1, AP4B1, MMP8, CCDC91, ADGRE3, EYA3, NSMCE3, MAP3K1, CST9, MAP3K20, AGXT2, PPM1J, CGB2, POU6F1, PGR, SH3TC2, ASDURF, EI24, KHDC4, LYSMD1, FGF5, DCUN1D4,
MEF2D, CCT7, RPH3AL, MTCH1, CLCN3, WNT3, SLC35D2, ABHD4, SMS, DTHD1, ACO1, FKBP4, TMPO, VWC2L, TRAP1, MSMO1, MKRN3, MSRB1, ZBTB47, RELN, USP4, FBXL7, NLRC5, METTL25B, GOLM2,
UBE2F, CSMD1, ANAPC5, SACK1G, EGR1, ARCN1, SNRPA, LYSMD2, LRP5L, TRPA1, ARPC2, MIMS2, RP9, CACNA2D1, C6orf47, ANKRD33B, FNTB, HOOK2, TIGIT, GUF1, LRTM1, CHRNA9, MTCL3, MLKL, HSPA4,
ABCA1, ZFTRAF1, PNPLA2, NSF, SLC20A2, SSC5D, GSDMD, PLK2, SEL1L3, ANO6, IL36A, RBM12, USP11, LRRC4, DNASE2, CFB, KIF27, KCNB1, CAPZA1, PDLIM2, DTX3, SLC2A2, MGAT2, PRTG, SEPTIN5,
C6orf136, THAP3, LHX1, FLI1, RTN4RL2, CDS1, CXCL1, DRD2, NFATC1, RNF222, GNG3, PLPP1, ADM2, ANKHD1-EIF4EBP3, MRPS35, NKIRAS2, NFIA, TUB, PHGDH, PEAK3, CCDC47, EEF1D, SRP9, MYL5, SLC6A15,
GBE1, DCUN1D5, FBXO47, NINL, TRIM9, EGFL8, NCAPH, FREM2, TALDO1, WASHC4, NHSL3, DPP4, APOA5, UQCC4, SLC5A1, SP6, SUDS3, LUZP1, TMED1, RWDD4, PIGK, KLK10, CALU, CCL27, SVOP,
ELL, LOC441493, CEMIP, LMNTD2, TARBP1, LRP8, PIGQ, MRAS, TAX1BP3, INSR, ADTRP, PIK3CB, HAAO, NAXE, USP32, DLX2, RGS7BP, FBXL12, ABCB8, MGAM, MIER1, SPAG1, ZHX3, PRPF3, UQCC2,
HPS3, DGKB, TMEM154, NPR3, TNIP1, GGCX, UBE3C, ZNF668, ADNP2, SPEF2, CCDC32, MT-ND5, LNP1, COPG2, IL27RA, REX1BD, NKD1, SHMT2, CHADL, ATRX, CDC25B, ANXA10, ANKRD1, SDC1, GNAI2,
FOXO4, SH3BP5L, IRS1, GFI1B, TNNI3, SLC16A13, LRATD2, PLXNB3, GAPT, PHYKPL, LDOC1, FAM76B, FBXW11, TMEM250, EIF1, AS3MT, ITGAV, DNAJC1, ADCY7, HGFAC, AKR1C3, ZCWPW2, PMM1, SRRM1, SANBR,
STK32C, IL17RC, TNFSF14, LAMP2, TEX44, KANSL1, OCC1, ELAPOR2, CSTB, PPME1, CRYBG1, MISFA, UBA5, CHGB, SERP1, P3H2, ICE2, DCPS, SPOCK1, BRD9, MYBBP1A, MEGF6, PTPRH, NCK1, BMERB1,
H2BC11, AK8, RRP1, TLL2, TARBP2, RNF182, DNAJC18, HAGH, AP1S1, SSBP3, TCP1, RASSF3, ANK1, DLX3, BCDIN3D, CHRNA7, PACSIN3, ATG10, RBM15, CPNE7, SLC16A5, CYB561, NFE2, TLCD2, TTBK1,
RILPL2, HDAC5, RUSC2, FAM13A, PML, HELZ, KLHL24, CAB39, KAT5, RDM1, PRSS21, HYAL2, SMIM24, SEC16A, TMEM245, PTDSS1, PJA1, CDK5R2, MN1, TSC2, TUBGCP4, CBL, ZNF20, GHRL, FKBP11,
WDFY2, S100A11, NUDT8, CLDN15, TBX4, UXS1, CNTLN, CCDC43, VSTM2L, OTUD3, IL13RA1, C1orf54, ITGA6, CRIPAK, PRNP, GUCY1A1, UHRF1, NDUFA2, NBL1, NLRX1, TBC1D14, NOA1, DTWD2, NRXN3, ZC3H11A,
CBY1, SATB1, NMI, ARIH2, EMC4, DUSP23, SLC35F6, MPIG6B, SNX10, ZYX, CACYBP, BCO2, TSNARE1, PPL, HBG2, ST3GAL4, MAPKAPK3, RBP4, VAV2, L3MBTL4, LONRF3, NLN, FIG4, GADD45A, MYCN,
POC5, ADAMTS15, ZNF71, UBTF, RGS14, ACOT12, MAT2B, DDX54, TNFAIP8, GSDMB, SHROOM1, AHNAK, ZNF326, THOC3, MAML2, FAAP20, CNKSR3, SOS2, SNX8, KRT81, ANKDD1B, CREB5, SLC2A4, SRP68, WDR1,
ENTPD6, TYROBP, TNFRSF17, TET3, TBC1D10B, SIX5, TRIM6, THOP1, EHMT2, TOPBP1, UBTD1, NIBAN2, TPM2, CBLL1, PSEN2, TPMT, SH3BGRL, MCAT, SNAP23, EXT1, RNF38, ZNF354C, KIF4A, PDIK1L, PROKR2,
STEAP2, XPO4, EEF2K, MYCBP2, PTRH2, AFF4, MPHOSPH8, AURKA, KCNK12, ATP13A4, ATP11A, TRAJ11, USP3, PCID2, ZNF622, SLC9A7, THOC2, DCHS1, PIGA, CMTM8, OGFR, QKI, BCAN, OSCAR, ACTL6B,
MKNK2, RAB4A, KPNA7, USP22, ANO9, RETSAT, ERBB3, ENO1, ZSCAN30, CDC42BPA, TP53I13, NUDT22, MORC3, COL17A1, PGAP6, MRPS12, PGAM5, SARAF, SEZ6L, SV2B, LAMTOR3, ATAD3B, HROB, SLC12A1, KRTCAP2,
DENND1C, CKS2, AFF1, STK35, EPAS1, SEZ6, NOX4, SMIM36, CD69, COX16, C10orf67, TRIR, HNRNPC, DBR1, ODF4, YIF1A, ABCC12, MT1A, NXT1, ADAMTSL1, RFESD, PCSK6, SGPP1, TVP23A, PRPF19,
MEIKIN, PFKFB4, ALG2, ACTR3, SPATA12, ENTPD3, RPLP1, SLC35G6, EIF2B1, OTULINL, RNF213, NECTIN4, ZP2, DKKL1, PROCA1, CYP27B1, PLIN4, TPI1, UFSP1, SYT8, LRCH3, MTARC1, KPNA6, ARPC3, TMEM239,
ZNF708, IL17RA, ZG16, ABCA6, DMRTA1, HEPACAM2, PLA2G4C, MAPK14, PTPN1, VOPP1, CHTOP, GTPBP3, LIN52, ZMYND12, RAB25, ADIRF, COMMD2, KIAA0408, ZMYM3, CRAMP1, HTR1D, RASL10B, SCN2B, EXOC7, NCBP2,
PMFBP1, CTSF, RPS3A, CIAO2A, SLC41A1, GJB3, CHRM3, NLRP1, TPRG1, FBXO38, SIX2, TIRAP, TLNRD1, DCAF7, CXXC5, URGCP, CCNC, ADAMTS17, PRMT1, PPARG, MAK, GLI1, CTCFL, CERCAM, C12orf76,
DYNC1I2, NUDT19, MAPK10, MTMR11, SMIM3, KRTAP5-5, PTGR1, ST7L, C19orf25, UBXN7, APOBEC3D, CACNG7, CBLN3, MPP3, CCT5, USP19, NOD1, VSIR, EID2, SRSF1, TPPP3, CHD5, MRPL22, CASP4, PHTF2,
DTX3L, CD3D, RGS4, TRIP12, LCA5, BTRC, TTYH3, RSPO3, NDUFAF1, VPS4B, GPCPD1, UBAC2, CYBRD1, WWP2, IMPACT, EBI3, CKLF, POLQ, RECQL, ZBTB18, KRTAP19-5, SHC2, DIP2C-AS1, PIK3CD, CSE1L,
KDM3A, SAE1, MTSS1, TRGJP, TPK1, CHURC1-FNTB, NAIF1, RPS6KC1, FCHSD2, VLDLR, DNER, SLC26A2, ARHGAP27, KRTAP5-10, VEZT, TTC34, TRIM62, GDF15, NIF3L1, C1GALT1, RIPOR1, WNK2, SORCS1, MTA1, FABP3,
SPON2, BRD10, C2orf72, CHAC2, COX5B, ZBTB2, NRL, RPL23A, HDAC8, CLN5, ZNF302, SLU7, CHRAC1, FBXO33, MKRN1, RNASE11, ZBTB35, MEOX1, RAB3GAP2, STAP2, ZFP3, DPH3, CYP19A1, ZNF321P, E2F4,
GNGT2, PADI1, ZNF280C, FBXL22, SPAG8, PPP1R15A, SETD4, TBC1D9, PCDH8, LPIN1, PRPF40A, SLC22A9, YWHAE, SCG2, SOX18, RFTN2, ARHGAP23, VSIG1, WDR41, MTNAP1, RGS12, KIFC1, LINC03040, CDC6, GTPBP2,
HACL2, GNLY, JMJD1C, SCNN1D, OVOL2, CYP4F12, MVP, ARHGAP21, ZBTB42, TCF7L2, B3GLCT, MECP2, DIDO1, CCDC85B, LAX1, PDSS2, CPAP, LIMS2, RAPGEF6, RNF20, SLC26A1, ARHGAP19, SLC6A19, ZBTB37, NCOR1,
RPL7L1, CT55, FBXO34, MORC4, CCDC15, HMCN1, MON2, HSD17B6, NHLH1, VAPB, SOX1, FEM1A, SYVN1, LAGE3, PGC, YBX3, SFT2D2, PRICKLE3, SFTPA2, C11orf96, RAB11FIP2, DYNC2I2, DPYSL3, GALNT18, TINF2,
NEK10, AKAP17A, SOWAHB, KCTD5, PORCN, ETAA1, IFIH1, MMP16, GFOD2, COX6B1, NUP210, PLAGL2, CLOCK, TTC7B, INO80E, TRAK1, MSANTD4, FAM167A, SC5D, ZPBP2, TCN1, NT5E, AP1S2, RXRB, SHC1,
RPAP3, MXRA7, PI16, ANXA9, SLC5A9, ZBTB43, ZNF613, MASP2, TM4SF5, FUT8, TMCO2, RHEX, ELP1, RHPN1, OCIAD1, AMPD2, BCL3, SND1, TFR2, MCHR1, CELF4, FFAR4, DFFA, IL11RA, FYTTD1,
CCNT2, ASGR1, ZNF438, NKAIN3, SHLD2, CATSPERT, TMEM200C, UGT2B15, TMEM121B, NUMBL, GPANK1, ZNG1F, REDIC1, RBM33, TPRA1, KCNH1, ENOX2, SNRNP35, SATL1, RNF40, KLK2, FXN, SLC2A10, RORC, FFAR3,
MAP3K5, TGFB1I1, MED29, SLC25A13, BBS7, CEP55, ZCCHC10, SNX7, ANK2, NPB, UBE2L6, GLI4, SYP, FRRS1, CRIP3, KATNBL1, PLAA, AFG3L2, KRTAP4-7, SEC23A, PNPLA5, FAT1, AKR1E2, USP13, AGO3,
BACH2, MPPE1, PFN2, IL20, SATB2, FZD1, LYPLA1, LIMD2, CPTP, GYG1, FBXO27, CLNK, RPS6KA3, CRADD, TLCD4-RWDD3, TAFAZZIN, ITSN1, F2RL3, KCNJ8, LSM8, TAF13, PRKAB2, MYL9, LEFTY1, TRAV40,
ELP2, MRTFB, HEXB, TMEM218, PPP1R3F, NDUFAF4, ATP8B4, CASS4, MYO1F, GRIFIN, APLP2, PEX11G, PCMTD1, RBM26, CHPF, ATP11C, RNF141, CCDC85C, GPR158, DERL1, GCAT, VCF1, ORC5, LSP1, C8orf82,
FHIT, SLC25A51, ZNF18, TIGD5, MAD2L2, NFATC2IP, PGK1, CCL3, AP5B1, GPSM2, THUMPD1, CD52, WDR81, CEP85L, SLC30A9, TMEM161A, SMAD1, UIMC1, CTU1, SCG5, GSTM3, GANAB, LRRC8E, AP3B2, GRIN3B,
CDC50A, RELL1, RALA, PRXL2A, ITPA, PCOLCE, CST5, CPSF4, GDAP2, RPL17-C18orf32, BDNF, DIS3, GBP1, SPATA17, HECTD4, KCTD15, C2CD4B, ZNF614, WBP4, KIAA0586, ZFP69, DENR, GPR107, ERLIN2, RALY,
SH3GL1, PGD, PCSK7, TRAPPC8, ZDHHC23, PKMYT1, UPP1, ZBTB17, DARS2, VPS33B, COA3, FIBCD1, CAMK2D, PDE6G, CADM3, RNF128, COQ6, IFT122, UNG, TLE6, HSPA5, ILF3, SPRR3, ABCA8, CATIP,
PPP3CC, GPHRA, PROSER3, COPS2, RSPRY1, ADARB1, SNW1, ZNF511-PRAP1, ERMAP, LOC112694756, DTNBP1, GARIN5B, SLC46A3, THAP8, HPS1, ZNF333, MYNN, RAB11FIP5, RND1, SH2D2A, ASB2, VANGL1, C5, HK1, SETD9,
ITM2B, AIF1L, DNAJC21, CXorf65, SBK3, RWDD1, POMT1, CEP97, CDK13, OPTN, FAM9B, ERAL1, LAMTOR2, SP3, CDK2AP2, BMP8B, RIPK4, EXOG, GLYATL2, PIK3C2G, ARRDC3, MIS18BP1, GPR35, H1-1, ATG2B,
LY6G6F, RAPGEF2, EIF2S1, TFIP11, SYCE3, CDC23, NPAS1, VN1R2, UAP1L1, AHCTF1, CLDN12, MTG1, SAV1, STMND1, VRK1, PROCR, NOPCHAP1, INTS4, TMEM230, LUC7L3, NOD2, SOX10, KIF22, LIN7A, SLC29A2,
ANKRD62, APOF, RAD1, KGD4, GORASP1, METAP1, IRX4, PEAK1, KDM1A, SPNS1, TMEM117, HAS3, HAGHL, PGGT1B, ZBTB24, SLC22A11, RARS2, NBPF11, CEP19, SLA, IFT172, SPINK9, AQP10, ZNF587, ADCY9,
ZC3HAV1, STKLD1, NDUFS2, FBXW7, ZBED4, HIC1, SLX9, RTN4, MRPL30, GPR88, PCDHAC1, HMGCS2, NSRP1, GSTZ1, E2F1, TRIM71, ROR1, PEX7, ARID5B, KLHL29, COQ5, AKR1C1, MAPKAPK5, INAFM2, ZNF121,
CR2, DENND2C, MYD88, LRFN5, SH3BGRL2, TERF1, RNF14, ANKAR, FN3K, DLEU1, C20orf144, SLC33A1, PHB2, NBEAL1, TMSB4X, TMEM78, UNC119, HABP2, ITGA5, CCL7, CDKN1C, ABCD4, PEA15, PLEKHG3, AP2A1,
DUSP16, PRMT3, SPTLC1, CCDC61, FNBP1, PCNX4, RPS23, PPP1R11, ZNF362, FAM110B, CLMB, APH1B, OTOF, POP1, KATNAL1, MSRB3, SWT1, ZNF709, PPP1R16B, EIF3L, SCP2, DLL4, FBXO2, SMARCE1, BLVRB,
DDX11, DHRS7B, ZNF688, RCN3, TMEM70, ASL, STAB2, RBP1, RNF217, SYNE3, PABIR1, MRPL58, ELAPOR1, GLIPR2, BCL9, PSMB7, HOMER3, MAP3K4, CLPTM1L, BRWD3, SPPL2B, YOD1, BCL7A, STAU2, TIPE1,
PLAAT5, MED26, SMYD2, RNF5, TRAV23DV6, PRIM1, CDK11A, EFCAB10, TAOK2, MLH1, TRBV12-4, BTNL8, PGPEP1, CD53, YIPF1, RAC1, MCFD2, GM2A, GJB2, EPOR, TEKT3, CEP43, ALDH6A1, CD99, CFAP95,
ECM1, HACE1, AKAIN1, TECTA, DDX23, SLC50A1, TMCO1, SLC25A5, CD70, GABRE, CDCA8, PLEKHB2, SUN1, AARSD1, PLAGL1, ENTREP3, ARL2, TEDC1, NTAN1, UGT1A4, PSMD14, COL7A1, ART5, MATN2, ZNF616,
WNT5A, RBMS1, EDEM3, SPOCD1, VAMP4, TBL3, DNAAF9, RAB42, SMG7, MRPS6, FMO5, NUDT2, WHR1, ACTA1, ECHDC2, PDGFRA, TBKBP1, DAP, RNF208, ALLC, DLC1, HMGA1, DUOXA1, MAST1, MAN2A2,
MYBPH, PHF8, AANAT, TMC5, PIM2, ANKRD36B, INTS7, COL9A2, SPDL1, KCNJ3, CAT, PATJ, KISS1R, WDR43, SEPHS2, TCIRG1, UBL7, SOCS1, MEAF6, C2orf69, PPIF, UBE2I, RASSF4, KPNB1, SERPINB6,
PDZD9, ATAD1, ZNF230, ARHGAP45, YPEL4, LMBRD2, EGR4, LSAMP, NDUFB8, PLSCR1, SMTN, C4orf54, ASIC4, PINLYP, UNC79, H2BC21, EIF4E, INSM1, LRRC3C, ZNF568, HOXB9, MAFG, ROBO1, BBC3, ODAD3,
SEPTIN2, PYCR1, DNAJA2, EWSR1, GOLGB1, RABAC1, FGA, FRMD4B, FSIP1, NKX3-2, KRT75, PLA2G2A, TMEM11, LIMK1, CTBP1, ADCY5, CYB561D2, HEXA, TTI1, C20orf204, SRR, EXOC3L4, MGAT4A, PAM16, SLF1,
LYST, BLTP3A, SH3BP4, PLXDC2, BAG6, GDE1, ZNF740, PGRMC2, FLVCR1, PHF5A, IPO5, BCO1, OR4K5, FMC1, ANXA2, RHOJ, NUAK1, SMIM10L1, MYL12B, KDM5C, HJURP, CCL8, SFXN1, MAGEA8, TMPRSS9,
MRPL38, CNTNAP1, GNPTG, SP2, SFR1, CCS, HBS1L, KIF17, FBXL16, LTBP1, FAM229B, NECTIN1, OR8B8, STEEP1, ABCG8, OCRL, YWHAZ, GASK1B, TMEM35B, PARP9, GSTP1, BANP, TMC7, TRAPPC14, DNAJC19,
PABPC5, VCPKMT, HSD17B7, ABCB5, BGLAP, JKAMP, ZNF416, SAMD4B, IVD, TSPAN1, SMIM8, OPLAH, FGD2, AHSG, SLC34A3, MTNR1A, LRRC9, SMIM15, BTN3A2, RPAIN, KMT2B, SLC7A6, MRPL9, TIAL1, IL15,
ARPC4-TTLL3, CPEB2, C11orf86, TNS2, DIP2C, KMO, C9orf43, PRODH2, SNX2, ANKRD42, PPARGC1A, ARFGEF2, FXYD4, STK26, VPS45, SLC17A1, RASL11A, DUSP18, CTSC, ZNF135, DLL1, DNASE1L3, PTP4A2, HBEGF, IGDCC3,
BMPR2, TMEM125, RHBDD2, EHBP1, DYNLT2, KDM5D, LIMCH1, ARID3A, DDX47, RTKN, FAM181B, DNAJB11, IK, LAMC1, ATP13A3, HBM, GON4L, MAP7, DYRK4, PHF19, ATOH1, ZNF789, NKX2-1, PIWIL1, HAS2,
DERL3, C16orf54, TRIM33, PAPLN, RPS19BP1, DPPA4, NEU3, SCN7A, EIF4EBP2, SH2D6, GAD1, RSRC2, MFSD6, NOS1, SIAH2, KLRG1, ZSWIM7, N4BP2L1, SMPD4, SDAD1, COG5, EIF4B, IL17RD, SECTM1, TSSK6,
KCNN4, MPC1, TRAPPC4, MRPL20, WDR45, CNGB1, H2BC1, KLHDC8A, TXLNA, ARPC4, TRIM8, CDK20, PEX6, RPH3A, CFAP184, CUL4A, PARM1, MAGEC2, UBE2M, KCNB2, TMCO5A, DNAH12, TTF2, BBS12, GPR173,
WAC, PEX3, COLEC11, ANKRA2, MMP15, CTDSP1, NGDN, TMEM25, BBLN, DCK, P4HA1, ADNP, PATZ1, EDN2, CDKAL1, NCAPG2, E2F7, EN2, MEGF10, HDAC6, ZSCAN5A, PSG6, RAD9B, LARP1B, SNX15,
LSM5, NUCB2, IGKV1D-17, JOSD2, NLGN1, HSD17B4, EMP3, LCOR, PNKD, SKP2, CXorf58, GTF2F1, LCP1, CFAP96, ZNF623, BCAP29, PRR15L, ACRBP, MPP2, SUPT16H, SF3B3, FASTKD4, UTP6, CCDC71, FAM171A2,
DRGX, ESYT2, PIGZ, QPCTL, COXFA4L2, MTHFSD, GRIK4, CLSTN3, DRAM1, PIGB, ZNF160, ACKR3, CLTC, SEC24A, TMEM44, ELMO3, SLC25A40, ACBD3, SLC44A2, GYPE, WTAP, PRSS35, CDC42EP5, ZNF562, MIGA1,
MAP4K3, DLX4, COG6, ALG13, LRRC32, KIAA1328, DENND2A, ARID1B, TEPSIN, DEPP1, RAD18, FIP1L1, AKAP3, FAABTP, ART4, NFRKB, BPIFB2, ZNF274, RILPL1, CACNB3, ZNF780A, RPS27L, PELO, DSC2, ALDH3A2,
KARS1, MATCAP2, ZNF273, HHAT, ZNF431, TMEM37, ACAD8, ZNF316, TAF6, TRIOBP, G6PC1, CEBPE, CCPG1, RABL2A, OTUD4, FITM1, PFKFB3, SH3D19, NAA40, LASP1, CABYR, CSPP1, ANGPTL4, TIMP3, RABL2B,
SPATA2L, CCDC121, NUP160, PFKM, ARHGAP28, GPR135, EED, SNRPD3, DRC2, LRRC40, IFT54, MANEAL, EIF1AD, HSD11B1, CPEB4, PTPA, DAGLB, ZNF619, MDK, ZNF511, AGMO, NDUFB5, PLB1, PLCH1, DOCK5,
CDKN3, HOXD12, ARRDC5, ENY2, BATF3, PLEKHG7, ANKRD49, FHIP1B, CMC1, DSE, C17orf58, ANTKMT, C1QTNF6, SLC38A7, SCAMP2, RLIM, SMIM18, LAMP1, CENPU, TEAD2, TRAV29DV5, ALG12, RBM8A, XRCC3, TNR,
DNAH11, MRPL43, AOPEP, CEP120, PKP4, SLC7A9, C1QTNF2, PTTG1, ARIH1, TMEM140, BZW1, GPX7, SLC35E2B, IRF2BP2, AHNAK2, CDK7, PPM1N, PCCB, NUB1, BRAP, ROCK1, IFIT2, PFDN1, ZNF346, HERC4,
ARTN, MBTPS2, NR2E3, OTOP2, SEH1L, MEIS2, CYB5B, PPP2R3A, SERPINI1, EDC3, UBE2D1, PHF14, HPDL, TM2D1, CAPS2, B3GNT4, DTD1, VPS13C, POU2F3, SMC1B, CFAP97D1, GABPA, UBASH3B, COMMD3, CSTF3,
MAB21L3, BOP1, TFPT, FCGRT, PYGL, MYSM1, MED21, PPP2R1A, DLGAP5, CDK5RAP1, S100A2, TGFBR3, INPPL1, SAP25, WWC1, EIF3M, HAT1, NAALADL2, GALM, TAPBP, VPS37C, NRARP, PPP1R7, MLXIP, FNDC3A,
ARF5, NIT1, SELENOO, SLC26A6, C11orf52, CLDN14, DNAH9, GTF3A, PGAM1, HMGCR, SNX27, RPL36, NUP107, ORM1, SLC39A1, EIF3J, PARP14, CAMSAP1, SMG9, PLEKHM1, NIPAL4, GPR157, TIMM8A, MPHOSPH9, NKTR,
TAGLN2, IGLV3-16, GFY, CC2D1A, SUPT5H, TNNC1, IGFBP3, TSTD3P, CSNK2A2, MGP, MIOX, PCMT1, DHX57, PSMB5, POLR2J2, SMIM10L2B, MRPL49, GPLD1, ABCC4, FAM135A, POU2AF1, LIMK2, BCAS4, XRCC1, ACAD10,
ZNF597, ATP5F1D, HDGF, TTK, TTC39C, ZMAT1, ZNF776, ZNF559, MTCL2, TCP11L2, C16orf86, TWSG1, MADCAM1, STXBP4, ZNF674, SSUH2, UBE2Z, SUV39H2, APOH, RYR1, CASP1, SOX4, FAM20B, DLGAP4, TMEM59L,
PNO1, PRKD3, ZNF81, PLEKHH1, CELSR2, TRAM1L1, PSMB1, GOLIM4, ESAM, MOB1A, CELF5, ROR2, TIMM13, STIMATE, MLLT10, FOCAD, STX16, KCTD19, ZNF212, TFAM, ZNF248, PINX1, OXLD1, CEACAM20, SLC25A46,
EIF2B2, TTC39A, SIX4, JAG2, KDM7A, ZNF324B, USHBP1, TMEM64, IL6ST, TCIM, KCNS2, ABCB10, SOBP, SCN9A, OR52M1, FAR1, PACRGL, IL17D, CLIC2, VXN, CAPZA3, BCL6B, CEP170B, CCRL2, ZNF596,
RELT, CAP2, ARL17A, REN, TMEFF2, KRAS, SYT10, SLC25A24, GLTP, EHMT1, VEGFB, MICOS10-NBL1, ESYT1, FAM241A, TARS1, YPEL1, GAA, DNAAF3, FLACC1, CCDC163, RNF13, MREG, IRX2, HIP1R, SLC7A11,
TMEM14C, HMBS, SLC49A4, USP53, NSMCE2, SLC43A3, RAG1, TBC1D4, TCFL5, VNN3P, CCDC177, CLIC1, PHOX2A, ETV4, SP1, KIN, MAOB, CREB3L2, HPR, SPATA22, PTMS, SEMA4A, IL23R, RNASEL, STX1A,
CDC34, KRR1, ANP32B, HSPH1, NKAPD1, C1orf167, RASSF2, SRL, VPS35, ABCD3, RUBCNL, ELOVL5, LMNB2, FAT2, SNF8, CCDC9B, C15orf61, ATG16L2, SLC35A2, SCO1, JUNB, SIKE1, ZNF726, TYK2, PTBP1,
POF1B, PEDS1-UBE2V1, TCEAL9, MEMO1, ZNF628, LARP6, CBFA2T2, CALCA, FAM131A, ESCO2, RGS9BP, FUT3, KAT8, LIAT1, EEF1AKMT2, DISP3, CENPS, POLR2J, CD46, RIMKLB, ZNF586, KLB, APOC4, ELOVL6, MAP4K2,
NEK3, PACC1, ZC3H12D, PWP1, VPS33A, POU5F2, NFKBIL1, KIF7, CFAP141, PLPPR3, PTPN21, HINT3, PHPT1, PAK3, UCHL1, EGR3, ACSL4, AGO1, CCNE2, CDS2, BHMT2, NAP1L2, GNA11, NSUN6, DOHH,
TRIAP1, RSKR, IPO11, ICAM5, SERTAD2, AGXT, ASGR2, WNT1, SYK, IRF2BPL, ZNF398, SERPINF1, TRMT6, PLEKHM2, WBP11, TBC1D19, TMEM203, ITCH, TCEAL3, PEG3, CHRNB1, PLK5, GRID1, BMP8A, FADS2,
MS4A7, NAA11, UNC93A, CARD9, KLF11, ARB2A, FEZF1, SLAMF8, SPEG, GFM1, TCF7L1, TMEM107, PRSS50, SSBP4, TPBG, CHML, ARL15, GPR61, TSPAN31, TBC1D2, EPCAM, GRIPAP1, LANCL1, ZNF718, SERTM2,
GLB1L3, NAPRT, TDRD3, SNRNP40, SDC4, GOLGA1, PKIB, SYCP2, C1orf232, EEF1AKMT4, CDKL2, ESYT3, C5orf24, GPR33, N4BP3, C6orf132, CLVS1, SOCS5, LY6D, FAM222B, SLC68A1, ZNF460, GIMAP4, CABIN1, TRAJ23,
ZNF576, FAM184A, TMEM50A, RTN3, HACL1, GPR132, MRPS25, CCDC149, ZNF875, CD320, EIF4E2, SLC16A11, SCCPDH, SPATA7, SKOR2, TXLNG, HTR1A, TMSB10, NUDT11, RPL29, SHB, COLGALT2, COL24A1, ANKHD1, SLC9B1,
NUDT17, PINK1, LYN, NAPEPLD, USF2, CLPP, SPIN2B, MOB4, CCDC87, SCOC, HEATR3, CDIP1, PLA2G7, CFAP68, DEK, MIEN1, SPTLC2, FOXL2, ABHD16B, AAK1, SLIT2, GID8, REEP5, ADPRH, BYSL,
RETREG3, ITIH1, PROSER2, EIF2S2, ZNF366, MED17, POLR3D, ADRB1, TMX1, GTF2I, CALR, IKBKE, ZHX1, ITIH4, MRM1, UBP1, S100A6, PIP4P1, HSPA1B, PARP4, ZNF627, IMP4, FAXC, MTPAP, PKD2,
PTK6, HAL, FPR3, ZC3H14, AKIP1, CAPN15, DNAAF1, HDIP1, NFIC, CORO7-PAM16, AGBL5, SMARCAD1, ZNF100, RPP30, VPS13D, GNL3L, CPHXL, PKD1L2, SERPINB7, EXTL1, TRAV13-2, CFAP45, AMN1, ALDH1B1, TPP2,
STAC3, ADCY8, EXOSC5, ABCB9, THYN1, CCT6B, SELENOH, TULP4, UFM1, APBA3, MAST3, CDC25A, LMO7, LIMD1, PGBD3, ATP6V1A, PSAT1, EHBP1L1, GEM, NUP153, GORAB, TXNRD1, IGLV1-51, CPZ, CEACAM19,
GALE, IRF9, HTR7, H2AC21, TOR1AIP1, DDX19A, ZNF451, CRIP1, CHAT, L2HGDH, CCR9, NAXD, TBX15, HSDL1, SERPINA11, F10, CHRDL1, ADAMTS14, INSL4, DNAJC14, SMAD6, FILIP1, CCDC78, PTTG2, NDUFB2,
CFDP1, ZFP2, MIOS, APBB1, SLC22A10, OLFML2B, NOP9, TCHHL1, GPR37L1, CAND1, SLC2A11, CEP192, INSYN2B, SNX6, AKTIP, MID1IP1, CSF2RB, LRRN3, ARHGAP35, RSPO2, COL19A1, LASP1NB, CLDND1, CHFR, PIEZO1,
PDCL, GNG13, MMP20, JCHAIN, LILRB4, NCK2, SMIM1, MAN1A2, SNTG1, PHF10, LYL1, DDA1, MLLT11, GDPD2, PIKFYVE, RCVRN, ITGAL, OSGEP, CA12, ZSWIM8, ADA, CARS2, STARD7, POLR2M, HDAC1,
PCED1B, NMRAL1, LRIG2, RFX4, ACOT13, C8G, MICOS10, GRK5, NR4A1, COQ9, CDC37L1, NDUFAF3, SRF, CDH3, AUH, C8orf44, TNFRSF10A, CLASP2, TICAM1, CCDC167, TUBG2, SNAPC3, SET, ADPRS, TBC1D8B,
TFRC, MTNR1B, ZBTB45, CILK1, SEC22A, ACSS2, SRFBP1, MTARC2, COMMD10, PAN3, SP8, LY75, ZNF567, PUS1, HSPA2, GJC2, SETD1A, LSR, ILF2, CYP2D6, MRPL11, AMOTL2, CEP15, NADK, PPP5C,
NBDY, MCM3, USP48, MYT1, GVQW3, SULT1C4, XRN2, CRY1, PHYHIP, EXOSC6, PTGES3L, ELL3, ST6GALNAC3, RPS6KA5, PLCD3, NUP155, SNTA1, PXDNL, ASXL2, SMPDL3B, DNMBP, RPS6KB1, VIRMA, CAPN10, PHACTR4,
SGK2, CRISP2, SFTPA1, IL6R, PGS1, PARP1, DDX1, KRTAP21-3, NT5C1B-RDH14, DPYD, CBLN1, DUS4L, FUCA1, MCMDC2, DEGS1, KIAA0232, BMAL1, PCDH19, GALNT17, POM121L2, BST2, PHF23, PGRMC1, TSLIG1, DCSTAMP,
FLII, MEIG1, CAPN5, KLKB1, OSGEPL1, ZNF200, GPR137, NID1, RFWD3, SNX13, TRAPPC12, ZNF607, ZBTB3, TIMM23B, STX19, MINDY4, MPDZ, ZNF518A, ERO1A, MT1E, CHMP5, ASPM, RBM34, SLC44A1, COL25A1,
PTGIS, PTCD1, PEF1, WDTC1, GLRX, DACT3, CYB5R3, FAM185A, BCL10, TMEM105, STEAP1B, SLC11A2, XPO6, NMNAT1, ZNF175, POPDC2, IZUMO1, ZC2HC1A, HYAL4, FAM149A, RNFT2, ZNF296, TAF5, ARHGAP31, CPE,
XPC, PTBP2, LEPROTL1, GKAP1, FKTN, WDR83OS, AKAP7, KLK12, STK10, ATF2, TUFM, TPH2, MAPK6, RP2, NRK, GLIS1, UGT2B7, TAOK1, PPDPF, SH3GLB1, FAM50A, STARD5, GYPB, CDK17, SPRED1,
CANT1, ARFGAP1, KLK13, FAM174A, SLURP2, CUEDC1, LPGAT1, RRP9, RPS20, ATXN2, RPL7A, LRR1, RBM15B, KIF2C, OR1F1, XPO5, SUPT4H1, CD86, CXCL14, SPIRE1, PRKRIP1, FKBP8, RPN1, COX18, KRT10,
SYCP2L, KCNQ1, BST1, COQ10A, LBH, TIMM8B, GREB1L, SERPING1, HOXA13, NCAPD3, ACY3, FAM3B, SMARCA2, PIGG, FJX1, TCTN2, IGLV1-47, ATP6V0C, KIRREL3, CCDC71L, BAG1, OXR1, WDR74, LGALSL, SZT2,
POLR2L, FOXF2, SEPTIN6, GGACT, AHRR, IL1RAP, ITPKA, SLC10A7, ARPC1B, FAM171A1, DNAJC10, ATP6V0E2, POGLUT2, CEACAM18, DOP1A, SOX9, CYSTM1, KCNC3, SH3GLB2, PELP1, PAWR, AP1B1, PLBD1, RBM43, ZNF516,
PHF6, TTC13, GNA13, ERGIC2, CAMSAP2, SLC5A11, RTL8C, COL6A1, POGK, C8orf88, ELOVL7, RBAK, TOP1MT, TMEM45A, BMP2K, AP2S1, TNFSF10, KCNK4, INHBC, DPF1, LIN54, MARCHF8, AQP8, SQOR, MCRS1,
VRK2, KIAA0753, BOK, PDCD11, ERCC4, RUMY1, KCTD17, TRPC7, PANK2, MTRES1, UBE2V2, UPF3B, TMEM38A, CELSR1, C5orf63, ADAP1, COXFA4, ELMOD3, UAP1, MGAT3, LIMA1, CCND3, CNTN4, GRHL3, BRICD5,
AUNIP, DOCK2, C3AR1, SAC3D1, PDZK1IP1, COL23A1, ZNF239, GARRE1, NABP1, SMARCA4, RAB26, EXD1, TAF2, TMEM14A, ID4, KCNIP3, GAL3ST1, PPAT, ADAMTS4, EXOSC10, DSN1, CELA2A, ZNF577, ECI1, LRRC58,
CSTF2, EPX, ZP3, CWH43, RHOQ, SOX15, SKIC8, SLFNL1, CDKN2B, SLC75A1, TMEM132C, SESN1, SLAIN2, CCNG1, IL2RB, OR2AJ1, MSTO1, PIP4P2, ARMH4, XPNPEP3, CERKL, GLE1, SNAPC2, ZNF2, KCNH8,
RHOG, PPM1D, SLC61A1, CMTM4, HSD17B2, HCLS1, MRPS34, PRF1, ALKBH4, ZNF428, RPL17, SLAMF9, FEZ1, CLEC14A, SLC35A1, MTX1, UGCG, SRSF9, C1orf53, FIGN, TLE4, PTCH1, BTC, LONRF1, GNE,
BDH2, ZMAT5, ARPIN, CSHL1, ASRGL1, PCNX3, RGS3, SPRYD7, SMCO4, NPAS3, WDR59, TATDN3, KLK1, ERICH5, PPP2R2C, RAB6B, TMEM232, COQ7, CGAS, GMDS, OR5BS1, DNAJB7, ERH, WNT5B, VPREB1,
DRG1, MMP1, OR2M7, PTAR1, GOSR1, ABCG2, MGAT4C, PNPLA4, LBHD1, SYNE4, WDR73, LURAP1, BCL2L11, ZNF404, PAN2, APP, GOPC, COA4, UVRAG, PSMB8, SEMA3G, ZNF260, ANP32E, ZNF853, SLC25A43,
NDUFA13, ASAH2, PCBP3, KMT5C, ZNF785, IGF2BP2, NCR3, NRP2, B4GALT7, ADAM8, SVEP1, CACNG2, LRP10, STT3B, PLK3, SLBP, NOL4L, GAREM2, INTS13, SYNJ2BP-COX16, IQGAP2, COA1, GOLM1, NCKIPSD, LOC100505841,
NTPCR, WDFY1, GRAMD1C, KLHDC4, COL3A1, KIZ, RAB3D, CARS1, CIMAP2, SMAGP, PRR35, BCAT2, SELENOV, PCYT1B, CCND2, NTNG2, NVL, LCTL, CUX1, ZNF286A, ZNF526, BCOR, PLA2G4D, PPIL4, RANBP6,
TSC1, ZNF136, MSN, ST20, NCAPG, DENND4C, EPB42, ASB3, CARMIL1, RGSL1, RPL24, TSPAN14, CSMD3, RRAGC, IAPP, MPZ, CAMKMT, DEPTOR, ADAMTSL4, HIPK1, AHCY, LRRC14, GPX8, SMG6, UBE2S,
PSMG1, ABCG1, ZC3H6, FOXJ3, ZNF74, FZD3, CSF3R, MYCL, GNA12, ARHGAP5, FAXDC2, CAVIN3, RBM4, NPTN, FAM86B1, DCAF10, EEF2KMT, CEACAM5, TRGV1, XYLT2, HOXA3, FBXO4, HARS2, SLC13A5, BTBD6,
MECOM, CYP4F3, GALR2, GRIA2, PTHLH, NAPA, DUSP19, PPP4R2, OR2M5, ZNF37A, PREB, SENP2, COPS7B, CMPK1, LRRC52, SPIN3, A2M, TM4SF1, EIF2AK2, NAA25, WRAP73, ZNF573, KMT2C, FGF16, REELD1,
ZNF385A, LYRM9, DCLK2, CDK5RAP3, NUP37, RPS6KL1, PALMD, CALB1, CDH11, IRF8, CLCC1, CXCL16, ZNRF1, TIMM50, OR2AG2, PRR7, KPNA3, SCAPER, SPTB, MS4A6A, TJAP1, DDX59, CHST6, KRT80, GTF2H2C,
TBC1D15, ZNF621, SGO1, UQCC6, ATP5MF-PTCD1, PLAUR, ARIH2OS, TNRC6C, RGS1, DGCR8, STAU1, TRIM59, GLTPD2, NOG, ARHGEF28, GSN, DDX53, FHIP2B, PDSS1, A3GALT2, SSPN, EIF3E, MRGBP, RMND5A, TOMM7,
KCNE4, GPD2, NDRG3, NSL1, COX7A2, MAGEL2, CYSRT1, RPL11, PRSS36, VDAC2, RHOXF1, SPPL3, NUDT18, STUB1, DUSP21, SUSD3, GPX1, SEC63, RPS6KA4, ACTR2, CAD, SEC14L2, IL36G, STK11, CAMTA2,
SRP19, KLF10, ZNF7, SAXO5, GPI, C11orf91, ABHD11, CRY2, PLEKHA4, ABCC11, LGALS12, NSUN2, ADAM15, SYTL1, SORCS2, ADORA1, HTR5A, PPA2, SLC2A14, AMHR2, ANKFN1, C1GALT1C1L, PTGS2, MKRN2OS, ZCCHC9,
TESPA1, ATPAF2, SCFD1, HSF1, ERVK3-1, PYGM, ELK4, PPID, SPX, NASP, TMTC4, MRPL16, SEL1L, TRMT2A, CPLANE1, ZNF582, HNF1B, SLC3A2, MAK16, ADM, HECTD1, STAG3, GPM6B, TUBA1C, ARHGAP12

Transcription factor: JUND (JunD proto-oncogene, AP-1 transcription factor subunit)
